# endoplasmic reticulum localization

Organism: Drosophila melanogaster
Source: Gene Ontology annotations
Aspect: biological process
Evidence codes: IMP mutant phenotype

Any process in which endoplasmic reticulum is transported to, and/or maintained in, a specific location within the cell.

Genes annotated directly (2):
- Bsg (Basigin): involved in, IMP PMID:15928045
- Msp300 (Muscle-specific protein 300 kDa): involved in, IMP PMID:22927463

Further genes annotated to more specific terms (1):
jagn

Identifier: GO:0051643
Synonyms: endoplasmic reticulum localisation; ER localization; establishment and maintenance of ER localization
Parent terms: is a organelle localization; part of endoplasmic reticulum organization
Child terms with annotated genes: establishment of ER localization (1)
